# Transforming growth factor beta type II receptor homodimeric complex

Organism: Homo sapiens
Source: Enrichr library Jensen COMPARTMENTS
Set type: proteins located in a subcellular compartment
Resource: http://compartments.jensenlab.org/

Genes (105):
- ACVR1 (activin A receptor type 1)
- ACVR1B (activin A receptor type 1B)
- ACVR2A (activin A receptor type 2A)
- ACVR2B (activin A receptor type 2B)
- ACVRL1 (activin A receptor like type 1)
- ALK (ALK receptor tyrosine kinase)
- ALX4 (ALX homeobox 4)
- ARHGAP18 (Rho GTPase activating protein 18)
- ASPN (asporin)
- BAX (BCL2 associated X, apoptosis regulator)
- BHLHE40 (basic helix-loop-helix family member e40)
- BMP2 (bone morphogenetic protein 2)
- BMP4 (bone morphogenetic protein 4)
- BMP5 (bone morphogenetic protein 5)
- BMP7 (bone morphogenetic protein 7)
- BMPR1A (bone morphogenetic protein receptor type 1A)
- BMPR1B (bone morphogenetic protein receptor type 1B)
- BMPR2 (bone morphogenetic protein receptor type 2)
- C1QB (complement C1q B chain)
- CCN2 (cellular communication network factor 2)
- CCND1 (cyclin D1)
- CD8A (CD8 subunit alpha)
- CDH1 (cadherin 1)
- COL3A1 (collagen type III alpha 1 chain)
- CTNNB1 (catenin beta 1)
- DYNLT1 (dynein light chain Tctex-type 1)
- DYNLT4 (dynein light chain Tctex-type 4)
- E2F4 (E2F transcription factor 4)
- EIF3I (eukaryotic translation initiation factor 3 subunit I)
- ELF3 (E74 like ETS transcription factor 3)
- ELN (elastin)
- ENG (endoglin)
- EWSR1 (EWS RNA binding protein 1)
- FBN1 (fibrillin 1)
- FBN2 (fibrillin 2)
- FGF2 (fibroblast growth factor 2)
- FMOD (fibromodulin)
- FNTA (farnesyltransferase, CAAX box, subunit alpha)
- GADD45GIP1 (GADD45G interacting protein 1)
- GDF5 (growth differentiation factor 5)
- GNRH1 (gonadotropin releasing hormone 1)
- HRAS (HRas proto-oncogene, GTPase)
- HS6ST2 (heparan sulfate 6-O-sulfotransferase 2)
- HSA-MIR-106B-5P
- HSA-MIR-142-3P
- HSA-MIR-211-5P
- HSA-MIR-425-5P
- HSA-MIR-93-5P
- IGF2R (insulin like growth factor 2 receptor)
- IVD (isovaleryl-CoA dehydrogenase)
- KRAS (KRas proto-oncogene, GTPase)
- KRT16 (keratin 16)
- LEPR (leptin receptor)
- LHX6 (LIM homeobox 6)
- LORICRIN (loricrin cornified envelope precursor protein)
- LOX (lysyl oxidase)
- LRG1 (leucine rich alpha-2-glycoprotein 1)
- MLH1 (mutL homolog 1)
- MLH3 (mutL homolog 3)
- MMP1 (matrix metallopeptidase 1)
- MMP2 (matrix metallopeptidase 2)
- MSH2 (mutS homolog 2)
- MSH3 (mutS homolog 3)
- MSH6 (mutS homolog 6)
- MSX1 (msh homeobox 1)
- MYC (MYC proto-oncogene, bHLH transcription factor)
- NOG (noggin)
- NUDT1 (nudix hydrolase 1)
- PAPSS2 (3'-phosphoadenosine 5'-phosphosulfate synthase 2)
- PAX1 (paired box 1)
- PAX9 (paired box 9)
- PDGFA (platelet derived growth factor subunit A)
- PLEKHG5 (pleckstrin homology and RhoGEF domain containing G5)
- PMS1 (PMS1 homolog 1, mismatch repair system component)
- PMS2 (PMS1 homolog 2, mismatch repair system component)
- PTH1R (parathyroid hormone 1 receptor)
- QPCT (glutaminyl-peptide cyclotransferase)
- RTCA (RNA 3'-terminal phosphate cyclase)
- SCUBE3 (signal peptide, CUB domain and EGF like domain containing 3)
- SERPINE1 (serpin family E member 1)
- SFTPC (surfactant protein C)
- SIL1 (SIL1 nucleotide exchange factor)
- SMAD2 (SMAD family member 2)
- SMAD3 (SMAD family member 3)
- SMAD4 (SMAD family member 4)
- SMAD5 (SMAD family member 5)
- SMAD6 (SMAD family member 6)
- SMAD7 (SMAD family member 7)
- SMURF2 (SMAD specific E3 ubiquitin protein ligase 2)
- SNAI1 (snail family transcriptional repressor 1)
- SPSB1 (splA/ryanodine receptor domain and SOCS box containing 1)
- TFF3 (trefoil factor 3)
- TGFB1 (transforming growth factor beta 1)
- TGFB2 (transforming growth factor beta 2)
- TGFB3 (transforming growth factor beta 3)
- TGFBR1 (transforming growth factor beta receptor 1)
- TGFBR2 (transforming growth factor beta receptor 2)
- TGFBR3 (transforming growth factor beta receptor 3)
- THBS1 (thrombospondin 1)
- TIMP2 (TIMP metallopeptidase inhibitor 2)
- TNC (tenascin C)
- TP53 (tumor protein p53)
- VASH2 (vasohibin 2)
- VEGFA (vascular endothelial growth factor A)
- WNT9A (Wnt family member 9A)
